GO term: G protein-coupled serotonin receptor activity
Species: Canis lupus familiaris
Database: Gene Ontology annotations
Description: Combining with the biogenic amine serotonin and transmitting the signal across the membrane by activating an associated G-protein. Serotonin (5-hydroxytryptamine) is a neurotransmitter and hormone found in vertebrates and invertebrates.
Identifier: GO:0004993
Synonyms: 5-HT receptor; 5-hydroxytryptamine receptor; G protein coupled serotonin receptor activity; G-protein coupled serotonin receptor activity
Parent terms: is a G protein-coupled amine receptor activity
Child terms with annotated genes: Gi/o-coupled serotonin receptor activity (3); Gq/11-coupled serotonin receptor activity (2)
Aspect: molecular function
Evidence codes: IBA biological aspect of ancestor; IDA direct assay; IEA electronic annotation; ISS sequence or structural similarity

Genes annotated directly (5):
- ADRB3 (adrenoceptor beta 3): enables, IBA
- HTR1A (5-hydroxytryptamine receptor 1A): enables, IEA; ISS; IBA
- HTR1B (5-hydroxytryptamine receptor 1B): enables, IEA; ISS; IBA
- HTR1D (5-hydroxytryptamine receptor 1D): enables, IEA; IBA; ISS
- HTR2A (5-hydroxytryptamine receptor 2A): enables, IDA PMID:15862800; IEA; IBA

Genes annotated directly: enables, IEA; IBA (9):
- A0A8I3NAA7
- HTR1E (5-hydroxytryptamine receptor 1E)
- HTR1F (5-hydroxytryptamine receptor 1F)
- HTR2B (5-hydroxytryptamine receptor 2B)
- HTR2C (5-hydroxytryptamine receptor 2C)
- HTR5A (5-hydroxytryptamine receptor 5A)
- HTR6 (5-hydroxytryptamine receptor 6)
- HTR7 (5-hydroxytryptamine receptor 7)
- LOC106560021 (5-hydroxytryptamine receptor 5B-like)

Genes annotated directly: enables, IEA (10):
- CHRM1 (cholinergic receptor muscarinic 1)
- CHRM2 (cholinergic receptor muscarinic 2)
- CHRM3 (cholinergic receptor muscarinic 3)
- CHRM4 (cholinergic receptor muscarinic 4)
- CHRM5 (cholinergic receptor muscarinic 5)
- HRH1 (histamine receptor H1)
- HRH2 (histamine receptor H2)
- HRH3 (histamine receptor H3)
- HRH4 (histamine receptor H4)
- HTR4 (5-hydroxytryptamine receptor 4)
